TFAP4 (transcription factor AP-4)
Homo sapiens, ChEA3, ARCHS4 co-expression library

Content: the 300 genes whose expression follows the factor's most closely across public RNA-seq samples

Co-expressed genes (300):
TAC4, SPATA2P1, ANKLE1, PCDHB1, LRRC74B, SHISAL2A, CA5A, LHFPL5, ZBTB8B, ZNF793, TRIM72, TNFRSF13C, RBM22P2, HNRNPA1P54, PGBD4, BTBD7P1, ZNF26, PDZD7, SHOX, PDE11A, ZSWIM1, FAM180B, MOGAT3, KASH5, NPFFR1,
CCDC122, SCLY, KIR3DX1, CNR2, TRIM41, GDPGP1, TLCD2, TCF23, OLA1P3, WTIP, ZNF891, FAM221A, TSLIG3C, TTC7B, NLRP11, DGKA, FOXL2NB, MAS1, ZNF774, MCF2L2, HCAR1, TRIM73, AP4S1, PKD1L2, FOXI2,
PCDHA4, ZNF70, ZBTB8A, MARCHF3, MPV17L, MARVELD3, SUZ12P1, CFAP69, ZNF556, HYKK, RILPL1, ZNF713, MACC1, SLC25A45, MTHFD2P1, FAM228B, KIF6, HTN1, METTL21A, AFMID, OR7D2, ZNF688, ZNF333, SHISA9, GABRB2,
ACOT11, TMEM212, SPATA4, CACNA1A, RPS6KA5, ADRB3, CATSPERG, MORN3, GSTO2, ASB3, GTF2IRD2, TCEANC2, MYO3B, NUGGC, ZNF665, BEST1, ZNF320, CEP43, TOGARAM2, PPIAL4G, GALR1, SPATA17, BCAS4, ZNF557, TMEM266,
ZNF850, ACBD7, ZNF414, SCAND2P, IZUMO2, ALG14, SLC35E3, RHD, C5AR2, EFCAB12, RNFT2, SH2D3A, NOS1, SPATA6L, CCDC125, HMGN1P14, TAF8, ZNF716, XPNPEP3, RPS6KL1, ADGRD2, LY6G6E, OPA3, ZNF506, SPIRE2,
INTU, ZNF66, DMAC2L, SFI1, WFDC1, BCDIN3D, ZNF674, INO80C, CFAP92, WDPCP, MYLK3, MARVELD2, TCAF2, ATP1A4, ZNF445, CYSLTR1, SLC2A11, FRK, GABPB2, TMEM213, PKNOX1, PPARA, KCTD19, CDKL1, PPP5D1P,
LYPD4, ASPA, MTO1, F2RL3, GRAMD4P3, ADAMTSL3, HELB, ZNF8, ZNF37BP, UBTFL11, FAM227A, TMEM78, CLN5, MRPS17P1, GPLD1, STPG1, PCDHGA8, HINFP, AKR1B15, P2RX5-TAX1BP3, RD3, POU2F3, KCNJ5, OPRD1, FBXO48,
MGAT4C, ZNF383, ZNF785, GADL1, MS4A10, RPAP2, USP8, ZNF562, ZNF382, GTF2IP7, TPH2, ZNF500, LRRC57, ABCA9, SLC14A2, ANKS4B, CCNB3P1, ARL10, NIFKP4, MARCKSL1P2, ZC3H8, CYB5R5, SLC9A4, NXNL2, LRRC37A,
PCBD2, SLC25A16, LPIN3, NPAP1, ZNF431, EXOSC6, CNKSR3, RPLP0P2, KCNV1, SFXN2, C2CD3, LASP1NB, AP1M1, HERC2P5, SLITRK5, NOG, HERC2P8, RDH13, FBXO15, TMEM105, PPP1R1C, LINC02210, ZNF554, LPO, GYG2P1,
NMNAT1, MYO15A, CHAF1B, CLN3, CYP27C1, FAM124A, USHBP1, RPS3AP46, ADAM32, RPSAP48, CCDC169, PDE4C, PLD5, ZDHHC15, POLN, NDUFV3, SLC60A2P1, MEIOC, NCMAP, RAD51D, EMX2, PXMP4, GEMIN6, ZNF471, KLF2P4,
ZNF969P, MIPOL1, TMEM192, GPR85, TIGD1, IRAK1BP1, MCM8, ZYG11A, SLC27A5, KLLN, CCDC30, ASTN2, GK5, PDCD6IPP2, ZNF99, PCDHGA6, ACKR2, PTGIR, REXO1L1P, TSPAN10, U2AF1L4, PPIL6, GNRHR2, SLC36A2, KCNG4,
TMEM68, CHRNA7, H2BC26, FAM27D1, HNRNPA1P40, GPR35, ZBTB25, ZNF829, SLFN12L, FBXL2, FSIP2, METTL16, PSPN, CA5B, NEK8, ERCC4, LIPH, ZNF101, TMEM116, SPRYD4, ZNF527, RPL23AP35, PROSER3, ATXN3, EPPIN
